Organism: Mus musculus
Source: Mouse Genome Informatics, Mammalian Phenotype annotations of single-gene genotypes

Genes whose perturbation gives this phenotype (5):
- Bmper (BMP-binding endothelial regulator): Bmper<tm1Ysas>/Bmper<tm1Ysas> PMID:17035289
- Dbf (doublefoot): Dbf/Dbf<+> PMID:9758139
- Gli3 (GLI-Kruppel family member GLI3): Gli3<Xt-J>/Gli3<Xt-J> PMID:20570969
- Gsk3a (glycogen synthase kinase 3 alpha): Gsk3a<tm1a(EUCOMM)Wtsi>/Gsk3a<tm1a(EUCOMM)Wtsi> PMID:23185619
- Itgb1bp1 (integrin beta 1 binding protein 1): Itgb1bp1<tm1Ref>/Itgb1bp1<tm1Ref> PMID:17567669

Phenotype: wide metopic suture
an abnormally increased width of the metopic suture for age-related norms
Identifier: MP:0030431
Synonyms: broad metopic suture; large metopic suture; wide frontal suture; wide interfrontal suture; wide median frontal suture; wide mediofrontal suture
Parent terms: is a abnormal metopic suture morphology; is a wide cranial sutures
